Disease: Joubert syndrome with ocular anomaly
Species: Homo sapiens
Database: Orphanet rare diseases and associated genes
Description: Joubert syndrome with ocular defect is, along with pure JS, the most frequent subtype of Joubert syndrome and related disorders (JSRD) characterized by the neurological features of JS associated with retinal dystrophy.
Identifier: ORPHA:220493
Parent terms: is a Joubert syndrome; is a Multiple congenital anomalies/dysmorphic syndrome-intellectual disability; is a Genetic multiple congenital anomalies/dysmorphic syndrome-intellectual disability; is a Rare disorder with progressive generalized retinal disorder as a major feature; is a Retinal ciliopathy; is a Syndrome with a cerebellar malformation as a major feature

Associated genes (5):
- CEP41 (centrosomal protein 41): disease-causing germline mutation(s) (loss of function), PMID:20301500 PMID:22246503
- CEP120 (centrosomal protein 120): disease-causing germline mutation(s), PMID:27208211
- INPP5E (inositol polyphosphate-5-phosphatase E): disease-causing germline mutation(s), PMID:23386033 PMID:19668216 PMID:20301500
- AHI1 (Abelson helper integration site 1): disease-causing germline mutation(s), PMID:20615230 PMID:20301500
- MKS1 (MKS transition zone complex subunit 1): disease-causing germline mutation(s), PMID:24886560
